Brinzolamide
Homo sapiens, DSigDB

Evidence: approved drug, PubChem bioassay activity

Targets (12):
- CA12 (carbonic anhydrase 12): Ki 0.003 uM; Ki 0.0031 uM
- CFTR (CF transmembrane conductance regulator): AC50_uM 0.0398 uM
- CA5A (carbonic anhydrase 5A): Ki 0.05 uM
- CA9 (carbonic anhydrase 9): Ki 0.036 uM; Ki 0.037 uM; Ki 0.042 uM; Ki 0.047 uM
- CA7 (carbonic anhydrase 7): Ki 0.0028 uM
- CA6 (carbonic anhydrase 6): Ki 0.0009 uM
- CA13 (carbonic anhydrase 13): Ki 0.011 uM
- CA14 (carbonic anhydrase 14): Ki 0.024 uM
- CA5B (carbonic anhydrase 5B): Ki 0.03 uM
- CA2 (carbonic anhydrase 2): Ki 0.000126 uM; Ki 0.003 uM; Ki 0.0032 uM; Ki 0.009 uM
- CA1 (carbonic anhydrase 1): Ki 0.015 uM; Ki 0.45 uM; Ki 45.0 uM
- CA4 (carbonic anhydrase 4): Ki 3.95 uM
